# YBX3 K562 (part 2 of 2)

Organism: Homo sapiens
Source: ENCODE eCLIP, as collected in the RBP Gene Set Collection v1.0
Content: genes whose RNA carries reproducible eCLIP peaks of the protein in the named cell line

Bound RNAs, continued:
CHD8, PITHD1, TBC1D3P1-DHX40P1, IMP3, SEPTIN11, MYRF, BRPF1, LSG1, SRSF8, PTPRJ, NR2F6, ARHGEF2, BOD1L1, RNGTT, SUSD1, HPRT1, PSMD12, INTS12, ZNF92, TXNDC11, SUPT16H, IFRD1, WDR82, HES1, RPL32P18,
MED13, SH3BP5L, LINC02860, GNS, LYSMD2, MRGBP, TRPM7, ATL3, PRKCA, TXNDC5, BRWD3, TNKS, ACTR3, MACC1, E2F3, APMAP, CAV2, PEF1, PCSK9, MAP1B, TMEM205, SLC30A9, GRINA, DNAJC19, SLC39A10,
TTI1, EIF2AK2, GTF2A1, KPNA4, RBM14, IGF2BP1, EGLN1, ATF7IP, RERE, PRPF31, BHLHE40, NSRP1, ASCC1, POLE4, CREB3L1, WDR76, PCBP2, MAPKAP1, MRPL54, ANKHD1-EIF4EBP3, ATP6V1B2, ELOA, KIF22, CANT1, RABEPK,
NIPSNAP3A, RTEL1-TNFRSF6B, TUBG1, EIF2AK4, MRPL14, PTPA, JUP, RPS18P9, ASCC3, HEBP2, CORO1B, ABHD2, CD53, SEH1L, HIPK1, SZRD1, FTH1P10, TNFRSF10B, ASF1B, ANXA11, TSN, ICAM1, TPD52L1, HDAC2, MPDU1,
TOMM6, MED25, FCHSD2, IARS1, TUBGCP2, LRRC59, SNRNP40, RMND5A, LAMP2, STOM, ZNF280D, RSL1D1, NDE1, SPOUT1, ABCA2, POLR1H, MAP3K1, NLRP2, PPP1R12A, TANK, ATP6V0A1, GLT8D1, STAMBP, CHD3, ATP6V0E1,
HSPA4L, DNMT1, MED24, ANKRD40, SNHG15, ATG4C, TMEM164, HINT2, NCOA1, C17orf58, HOOK2, SEPHS2, ARF1, NHSL3, DDOST, ARIH2, LIMS1, TBC1D25, ZNF580, MVD, CHCHD2, AURKB, LNPK, PGLS, JAK1,
GAPDHP1, SON, CAST, TNNT1, RAB4A, ZNF451, APOBEC3B, HNRNPA0, TUSC3, UBE2L3, ZFAND5, CCT6A, SLMAP, KANSL3, RNF169, MAEA, CT55, MED12, HNRNPH3, PHKB, CDC42SE1, PDLIM1, KLHL36, MYL12B, NANS,
GFM1, EFCAB3P1, ISOC2, FSCN1, MARK3, MPHOSPH9, STARD10, RBM15B, RPL37A, NAA15, HINFP, NUP58, NDUFS7, DHDDS, KCNK4, NENF, PLXNB2, DPP9, TRAF7, SSR2, SLC25A20, POT1, GEMIN2, LIN37, VAC14,
QPCTL, HEATR1, TST, USP15, FTH1P8, ZNF146, FH, CTU2, PIGY, POFUT1, TRIAP1, SNAP23, PRPF38A, TIMM17A, SMARCA5, TBC1D22B, NDUFA11, TNFAIP8, CDK6, KMT2A, ARPC1B, PACC1, PTPRF, MTO1, CHD2,
ELOB, XPO6, ACTN1, YWHAH, ATP5F1E, XPC, SNRNP48, EPRS1, ANAPC4, EXOSC1, TTC7A, XPOT, EXOC2, NME1, HOXB9, TUBGCP4, AP2M1, PCYOX1, CUTA, SPR, ACO1, HNRNPL, SMG8, MTMR4, TM4SF19,
NFE2L2, STUB1, FADD, NUP160, LINC01087, ITM2B, ACAT1, EPHB4, RPL10A, NAF1, AKT1, GYPA, RCC2, NNT, HMMR, RPL29, PPP2R1A, TBL1XR1, PACRGL, BRAF, STK25, ERCC6L, RCC1L, UBB, G3BP2,
LGALS1, RPS28, MTA1, WAPL, DNAJA1, PARP1, PUM1, ERF, OAZ1, PRUNE1, FLOT2, MARCKSL1, SPIRE1, ZNF639, TCP1, CCDC106, RAC2, CTNNAL1, ID3, EHD4, TCOF1, FPGS, DHX30, SLC35B4, AUNIP,
GON4L, ARAP1, ZNF787, RPL4P4, PSAP, OSTF1, PRCP, KANSL2, RPL12, FAM20B, OXA1L, MMADHC, COPS4, SNX29, HPS1, NEMP1, MACROD1, TPTEP2-CSNK1E, UBR5, GOLGA2, YIPF6, PHACTR4, ME1, H2AC8, IPO7,
R3HDM2, GLRX3, ACTN4, CLASP2, TRIB2, NLN, ZNF74, CARS1, MSN, TEX264, ZNF93, CCDC90B, RAB10, MRPS5, NCLN, NRM, C1orf50, KDM1A, ZNF775, CCDC25, DSC2, TMEM60, TMOD3, MAD1L1, NUCKS1,
NDUFB3, TXNDC17, SEC11A, ATP5MC1, EIF3L, KIFC3, TRIM37, TEAD4, ICE2, EXOC4, VMA21, TMEM98, RBBP8, DALRD3, MED27, NOL9, KLHL23, ABI2, DDX52, RPUSD3, DNAJB1, EIF2S1, CUL1, SNRNP200, BIVM,
C8orf88, TSG101, PABIR2, ITPRID2, RPL26, EMD, ICE1, RAB5IF, SERP1, SRGN, RAB3D, CHST11, RAB3IL1, SRPRA, SNRNP25, MRPS18C, GMFB, AQP1, TET1, TGOLN2, H3C13, RPS26P19, CORO7-PAM16, MRPL49, SDCBP,
TJP2, CRYBG1, KMT2E, MYO19, CD164, STXBP2, ZNF3, EIPR1, ZBED6, PLP2, LONRF3, AGO3, PSMD1, SKP2, NRIP1, PRMT1, MMS19, SUPT5H, HEXB, ARF5, SMPD4, DDX18, NBN, TMEM258, LAS1L,
DEK, MROH7-TTC4, SCFD1, PAPSS1, DCAF7, XTBD1, CRLS1, ZYG11B, HMGCS1, ZNF672, CDC5L, LYPLA1, SRSF2, STX3, RPA1, GUSB, MRPL17, MRPL53, DDHD2, TCEAL9, AGPAT5, RAB11B, YME1L1, PLOD1, POLE3,
KIAA1191, NQO1, PPP1CB, EXOSC9, EIF4EBP2, TLCD4, DYRK3, SLC35D2, RSKR, AASDHPPT, GPX4, GABPB1, KIF11, NOTCH1, METAP2, ACP1, RNF217, MTOR, HEXA, GLUL, H2BC15, NIPSNAP2, GBA1, EID1, BLVRA,
DHRS4L2, DAP3, ARF6, FLNA, ARVCF, RHOT1, ACLY, LAMTOR1, C6orf89, SERPINB6, GSK3A, VTRNA2-1, DDX50, RPL18A, FAXDC2, RHBDD2, THOC7, RNF14, NT5DC2, SRSF11, MSANTD3-TMEFF1, RPS27, DLST, USP38, CHMP2A,
TRPT1, RANBP1, ZCCHC17, EIF3J, RAB6A, PSME1, PFAS, TBC1D20, TUBA1A, MON2, MKRN2, ITPR1, NCOA4, NIPSNAP1, CDH24, DLD, SMAD2, ARNT, CDKN2C, BDP1, DCAF10, PNP, LAGE3, HDAC3, PUDP,
ALDH4A1, ARPC3, IPO5, SETX, NIBAN2, GPS1, DENND1A, NDUFV2, GNAL, PGAP6, CMC4, POLR2M, MRPL42, CKAP2, PIGC, ZNF121, SMARCD1, ST6GALNAC6, LRRC8A, KIAA1958, TPST2, TXN2, NDUFS2, SRM, ADO,
C19orf81, H2BC13, PISD, TMEM250, IP6K2, BORCS5, C6orf62, MCM4, RPL7L1, ZNF507, EXT2, YEATS2, LYAR, MRPL13, TSTD2, HAUS4, LRPPRC, VPS72, ESYT2, RWDD4, CCAR2, ERLIN2, ADGRL1, SKIC8, ZC3H11A,
RUVBL1, CDC16, COLGALT1, ZNF184, ATRAID, DDX10, TMEM158, MVB12A, TRIM4, ADSS2, MCUR1, CLTB, LRRFIP2, STAU2, PLA2G12A, NCKAP1L, FOXN2, GCN1, SACK1A, GYG1, TCF3, MTCH2, PIAS3, LRRC61, SCAMP1,
LMNB2, AKAP1, PRRC2A, AP3S2, TPP2, SSRP1, WDR4, ANKMY2, LINC01287, SAP18, ZBTB38, MAVS, ZNF512, FAF2, NUSAP1, PPA1, RTN3, CBX5, ASNS, GRB2, PI4KB, SMARCC2, MYL6B, NKAPD1, PROSER2-AS1,
TUBB6, FBXO6, H2BC5, PTBP1, NMD3, PEX5, C8orf76, PRKAG1, NFAT5, PITPNA, SSR1, NORAD, CCND3, SMS, TPGS2, CTNNBIP1, CCNI, GGH, SAMD1, TRAPPC11, RNF44, ABCC4, RPS15A, SMARCC1, SENP5,
JOSD1, PPP1R10, TIMM44, SYNCRIP, TOMM70, LARP1, RNF213, EIF2S2, ATP8B2, STAT3, RPS15, EML2, LAMTOR2, FGFRL1, TADA3, EWSR1, NCSTN, VAMP7, BCAT1, PPT1, RPL27A, XPO5, MYO9B, INTS10, DHRSX,
CLUH, HEXIM1, PAPOLA, SLC4A2, RPL13A, CLASP1, DSCR4, TOP3B, FASN, EIF1AD, DGCR6L, ATP5ME, FBXL20, UBE2E3, LAMB1, SMIM10L1, SMOC2, CALU, LDLRAP1, CINP, BCL9L, ROMO1, NOA1, MRPL21, PRMT2,
NSDHL, MTCL1, USE1, NSD2, POLG, KHSRP, PYGO2, ITGA5, MSANTD3, SMIM15, NDRG1, AURKA, H2BC8, TOP2A, UBALD2, AK1, GTF2F1, FASTKD2, ATP1B3, POLDIP3, ENO1, LCP1, NFIC, NUCB1, PPDPF,
TSPAN17, LGALS8, MAP2K1, ZBTB39, IKZF4, SPCS3, RBM8A, HIRA, FADS2, ARFRP1, INTS14, FXN, KIF2C, FBL, UBE3B, SCYL2, ATP13A2, SENP1, SF3A1, RPS10-NUDT3, PSMA3, PANK4, DUSP9, HSD17B8, SYK,
ELP1, GNAI3, KIAA2013, NDFIP2, SEC13, ATP5MJ, ATP2A2, TUG1, KCNK4-CATSPERZ, NELFB, RNF130, RAB1B, COA3, AIMP2, TRAF3, HYCC1, ARL2-SNX15, ATP6AP2, ATP6V0D1, NRAS, ZBED11, MRPL12, CDC42BPA, INTS6, TBK1,
ZFYVE16, EIF4A3, RPL13, IFNGR2, SH3BGRL3, OVCA2, EBPL, MCM3, BAIAP2L1, MBD4, EMC8, RGCC, ACY1, RPS18P5, CWC15, TOMM7, CCNC, DCTN3, NUCB2, PIP5K1A, MSMO1, BRK1, DCTN4, ACOT13, UBR7,
ETFB, CDCP1, ATP5MC3, POLR2F, MAGEF1, PES1, TP53BP1, IDH3B, NDUFV3, RNFT2, DELE1, BCAP31, PICALM, TICRR, KDM3A, URM1, ZDHHC18, SDHB, RNF6, PTTG1, HCFC1R1, TLE3, TM4SF19-DYNLT2B, PIK3CB, SLC7A5,
MLLT1, SSR4, BRMS1, WDR33, RRAGC, IQGAP1, LONP2, ELAVL1, RPL35, GAMT, KXD1, MEA1, RBBP4P5, AKNAD1, H2AC21, LINC02609, CD59, DDX41, KLHL8, IFITM2, SH2B3, MBD3, CTSL, TSR2, LYN,
SH3GLB2, MMGT1, MTHFD1, PKP3, TANGO6, RNF187, SFXN1, LACTB2, H1-2, LSM14A, H2AC12, FAM50A, LINC00339, PGK1, ADRM1, DUSP23, SMYD5, RAP2B, GDI2, DDX3X, COXFA4, TMEM209, HGS, COX14, PIGU,
RNF7, RNF182, BRI3BP, AGPAT3, H1-4, DCLRE1A, SUPT4H1, PATL1, PRMT3, HIGD2A, JTB, RPL38, ERI3, RILPL1, EIF3I, M6PR, IPO8, PLEKHA7, RPL15, TFAP4, LYZ, FEM1B, SNW1, CLIC1, DDR1,
UBE2D2, NUDT3, POLR2B, ZNF746, LMNB1, RIOK3, NUP133, CDCA7, AKR7A2, SMIM26, DUT, SLC35E1, CFAP36, ZCCHC8, TOM1, FUCA2, C1GALT1, URGCP-MRPS24, DESI2, TLK1, ETV3, PDIA4, DNAJC7, NUS1, PGD,
FAM193A, MARCHF8, USP20, EIF3K, CPED1, DLGAP4, RPL26L1, SNHG7, USP39, TRAM1, TIMP1, FTLP3, BUD31, PBX2, NFKBIA, BPNT2, ISG15, POLR1B, BCL2L13, H2AC19, SNTA1, EIF2B3, MKRN1, PFKL, WNK1,
UBXN4, ZNF595, SFPQ, STYXL1, PHF2, ORC3, TMEM18, MBNL2, TK1, SIN3A, TAF8, HPCAL1, ICAM3, BAG4, IDI1, UAP1, POLR2A, ACTB, DANCR, ERH, RNF40, MRPL32, FN3K, SPTBN2, SERBP1,
APBA2, COL18A1, RAC1, BEX4, TRIM44, ALDOC, PI4KA, CRTC3, EBLN3P, LRG1, STAT5A, SMAD6, CEBPB, STIP1, MRPS34, RMI2, C1orf174, RELA, SMIM12, SCLT1, H2BC12, RPS7, IREB2, TAOK1, RDH11,
ERP29, PTPRC, TRAPPC2L, RNF138, MADD, AP1B1, BUB1, SAP130, PTPN18, CHMP3, ZDHHC16, WSB2, GAN, CHCHD1, HEATR5A, COA4, GCSH, NDRG3, TSPAN14, RALGDS, CENPV, WDCP, UBE2R2, RNF166, STT3B,
TMEM9, ARL8B, SKAP2, RUVBL2, TMED5, THAP7, PTTG1IP, CDK5RAP2, ZNF581, SLC25A15, ZNF777, DPP3, RASSF5, ZC3H7B, PTGFRN, CDC42, TMEM219, BLTP2, SLC27A5, SMG9, OGDH, H4C4, PDIA6, MTHFR, DNAAF4-CCPG1,
NHP2, CD68, POLD1, MXI1, HBZ, PMAIP1, BORA, FDFT1, TBCB, BAZ2A, TARS1, USF2, ATP2A3, HSPA4, VANGL1, ITGB1BP1, USP32, SETD2, RFWD3, PAQR8, LAMP1, CEP20, NPRL2, CANX, AHCTF1,
UBE2F, DEPDC1B, SACM1L, ADD1, CDC123, CKLF, TAF6, ITPK1, DRG1, OPA1, ITGB1, CRCP, NDUFAB1, TATDN3, MTSS2, VPS13C, HUWE1, SGMS1, GTPBP3, PFN1P1, CAPZB, VPS26C, ZNF542P, AP2B1, PPP1CC,
CISD1, SLC19A1, H2BC26, H2AC20, CYB561A3, PTRHD1, PFN1, BAZ1B, DSCR8, KCTD3, CDC23, THRA, POLR2J, ATP5F1C, TRIM25, WRNIP1, SERPINB1, MRPL27, LRBA, DHRS4, CEP85, CCNDBP1, RABGGTB, SEC24D, ENTPD4,
PLSCR1, DRAM2, GET3, SETD1A, KLK1, CYP51A1, RPLP0P6, MED16, RNF10, CTDSPL, TWF2, RABL3, ZNF609, ZFR, RPS4XP22, TRAFD1, NHERF1, ITCH, CREBBP, GAS6, GINS2, BRAP, PSMD14, RPS3A, PRMT5,
PEX26, VDAC3, COPRS, OS9, GNPTAB, AHSA1, ABCF2-H2BK1, BABAM2, CPSF3, SMG1, GAL, XPO1, B4GALT2, BUD23, PRNP, SLC25A22, ZNF385A, KAT8, TTC7B, BCAT2, TLE5, CPQ, PSMD7, MAD2L1BP, SNX3,
TBCD, BIRC6, MAPDA, GAPDH, H2BC18, CLPX, MECP2, HAUS6, TAGLN2, CLTC, KIF20A, LZTR1, NDUFAF4, PRDX1, PTPRS, UFC1, GOLGA5, RASGEF1A, SLC38A10, LTAP1, MRPL18, TPR, RMC1, DVL3, PCGF1,
MYBBP1A, TRAPPC1, NSD3, TOP1, PTRH2, DHRS2, GALM, ARIH1, SHC2, SLC25A1, TNKS2, FLNB, SHMT2, ERICH2, TNIP1, SOAT1, C1orf198, PAFAH1B1, PTPN1, DYNC1LI1, DNA2, UROD, COPB1, POLR2L, NUP205,
IMPDH2, TMEM39B, TMEM14B, TSC2, SEC14L1, BNIP3, RPS18, TBCA, HSF1, KAT5, ABCB10, PPP1R16B, MBNL1, SMC4, SUB1, RBM17, MLLT6, ARFGEF2, ESYT1, CACYBP, CTCF, RPLP2, ENO2, SMC1A, ASH2L,
RBM19, WDFY1, DHFR, SLC50A1, ANKIB1, KHDC4, PAIP2, LYL1, PPP1CA, RPL29P4, NAXE, NT5DC3, GFI1B, HACL1, RCC1, WDR43, RPS23, LDHB, ZNF384, TRNAU1AP, NUDC, ASCC2, PHAF1, ATIC, TMEM230,
GMPS, ZNF22, SMAD4, HS2ST1, DDX1, CDK7, CIC, SDCCAG8, ATP6V1C1, NCOR1, ASAH1, TOP2B, MICOS13, PTK2, FYCO1, TMEM181, AARS1, ACOT8, KMT5C, WDHD1, COCH, XPR1, H4C8, SLC35F5, RPL4,
KRT19, FAM216A, POLR1D, UBR1, ATP11A, FXYD5, STK24, SRPRB, DONSON, EZR, COASY, CRY1, UQCRC1, ZFAND1, REEP6, TET3, LINC00649, SPG21, UBE2F-SCLY, DTD1, ZWILCH, MIB2, EMG1, POGLUT3, SCAMP3,
INAFM2, AGTRAP, SKIC3, LARP4B, ECE1, UBE2I, TOR1AIP1, SDHD, CFAP298-TCP10L, ALKBH3, DDIT4, SIKE1, RPS10, PIGT, ZNF518B, BTG1, ACTR1B, CYC1, ARRDC4, EFHC1, LATS1, MFSD2B, CDCA2, PSME4, YY1,
MPZL1, RPS4X, KCNK5, PHPT1, MAP4, PHB1, ERGIC3, HNRNPUL2, CUX1, EIF2A, RBM23, UBQLN1, KLHL20, NUP155, NPM1, PSMD5, FUT1, TWSG1, PSMA4, SLC5A6, AURKAIP1, STARD7, ZSWIM1, ADH5, KIAA0232,
UPF1, RPL31, VBP1, SSU72, EEF1G, PCTP, SS18L2, TBC1D24, PRR11, VCF1, SLC48A1, CHD7, RHOG, SLC27A2, ORC2, MIR7855, MFSD12, ANKRD11, CIZ1, PGAM5, TTK, BCL2L1, PTCD3, ZPR1, MORC2,
ZNF280A, DRAP1, NIPBL, DPM1, KIFC1, MAPRE1, TTC27, KBTBD2, PKD1, PTMA, SERPINH1, DENND5A, VPS25, CCNT1, ODC1, TPI1, SLC12A4, MYC, CCNB1IP1, HNRNPC, SLC35D4, RCL1, INVS, CD63, RNF157,
TMEM132D-AS1, ACSL4, ZNF626, SEPTIN5, VPS28, ZMYM3, CTDSP1, SNRPB, ECHS1, CRYBB2P1, USP22, ANKMY1, SLU7, H2AC6, KIAA0319L, AGO1, PHF7, TCTN3, BCORL1, COPG2, MIF4GD, CBFA2T3, RHAG, MRPS25, PAFAH1B3,
CLPTM1, C6orf120, ATP11B, MLLT10, ZNF8-ERVK3-1, PEA15, NR6A1, EFCAB14, FTL, GOLIM4, SGTA, COQ9, CKAP5, CHAMP1, ARL16, SMIM7, PTGES3, SEC24A, MICU1, ME2, ELF4, SNX14, FBXO7, NDUFA8, MFGE8,
ECPAS, NDUFAF3, RUNX1, AIMP1, QPRT, RPL8, NR1H2, RTF1, RPS12, ADIPOR1, TUBGCP3, RPIA, TRPM4, TRAPPC5, PYCR2, HSP90AA1, SNX10, THAP4, ARHGAP35, TSPYL1, PPP1R2, LTBR, CAPN2, PABPC4, CDYL,
STIM1, XRCC6, ELAPOR2, SGF29, EI24, DDX39A, TXNRD1, RBPMS2, RFC5, TYRO3, LSM2, EIF5A, GGA3, MSH2, BCAR1, PEPD, TRPC4AP, RNF168, ADA, MCTS2, POLR1E, TCF12, UTP4, GGA2, KDM5C,
EIF4E2, COX4I1, ALDOA, USP25, HDGF, MPP1, CTSB, MRPL28, FAM120AOS, PSMB2, SRRM2, MYH10, NAGA, RPS4XP3, RFLNA, ABCC5, UQCRC2, PRKCQ-AS1, MEAF6, NEIL2, MTA2, INSIG1, RNF126, EIF6, GRHPR,
PPP2R5A, EPIC1, RPL28, CHD4, AFAP1-AS1, TRRAP, SLC39A3, HDAC7, IVNS1ABP, GTPBP2, HIPK2, SPAG9, ASMER1, UQCR10, EYA3, ARID1B, ARL5A, RAVER1, MDH1, PRRC2B, LBH, DDX49, DOCK2, H2AC1, LITAF,
TMEM248, MYCBP, HOOK3, TGIF2-RAB5IF, DNAJA2, KANSL1-AS1, ETF1, SMG7, CHRAC1, RALY, DNTTIP2, C8orf82, EHD2, TRIM39-RPP21, MGAT4B, RBBP4, RPL12P4, SRGAP2, ATP5MF-PTCD1, CPNE7, PTPN23, SDHA, HSPA8, LMBR1, POMP,
COMMD3-BMI1, XRN1, WEE1, USP24, MTX1, RPS24, FKBP4, NGLY1, RHEB, GYPC, CAVIN2, TUBA4A, COMMD7, SNRPD3, CEP76, LTA4H, PURB, PDS5B, PGM3, ATG9A, CIAPIN1, PCBP1, MTDH, ANAPC1, VPS35,
SAMD4B, YBX3, RNF24, BBLN, RNASEK, CD151, TSLIG3B, CHTF8, CTBP1, SEMA4B, RBM42, PIGX, ROR2, MRPL35, TPD52L2, SEPTIN2, VCP, LAMTOR3, PPP6R1, DHRS4L1, TNNI3, VCF2, ITGB5, GORASP2, BANP,
CNNM4, AP3D1, ATMIN, SLC1A4, ZDHHC3, NSA2, XRCC5, LINC00467, TBC1D4, CLPP, CDK4, IDH3A, TNPO3, DDX17, DHX9, RNF113A, UXS1, SNX2, TMEM38B, YWHAE, MAPRE2, UBXN6, MAP7D1, RBM14-RBM4, THAP11,
FAM89A, ANKRD17, CNOT7, EIF4B, HECTD1, RMND1, GTF3C4, PRKDC, DSN1, RHOC, RASA1, DCAKD, GGPS1, PKM, GIHCG, PXN, SLC35B1, SLC29A1, MGRN1, IFITM3, NGRN, MYL12A, TMED10, FAM53C, PSMG1,
S100A13, NOP58, ZNF700, ECH1, OSBPL9, UCK2, IQSEC1, VPS4A, SRP72, RNMT, TULP4, CDC25A, CSAG1, KCNJ6, CA5B, VPS26B, ZNF106, UBQLN2, DAD1, THAP1, PDE4A, SNX9, SLC45A4, NUDT21, MTFR1,
TUT4, CLIC2, H1-5, B3GNT5, ABRAXAS1, RACK1, LINC01029, ANGEL1, CGGBP1, ABHD14B, SRI, SLC71A2, CTNNB1, PLTP, YTHDF1, RCSD1, ERLEC1, H2BC9, STAR, HMBOX1, ADISSP, CCNH, ZNF460, BAD, BOP1,
DDB1, SCNM1, COMMD3, THEM4, CAPNS1, EIF5, ILF2, FZD5, RAB5C, ARF3, SREBF1, TANGO2, CAT, GALNT11, IL4I1, LRP5, XPO7, DHTKD1, SPDYA, FANCI, BAG1, CTDNEP1, PAK2, LRRC24, DYNLT1,
PTP4A1, TSPAN3, LINC00221, TNPO1, OXCT1, ATP5IF1, TRAPPC8, TYW3, SRSF7, CUL4B, DHCR7, MTIF3, PML, DNAAF5, ESS2, VHL, IQGAP2, GSTO1, CASC3, SLC25A19, FLYWCH2, CKLF-CMTM1, TRAF4, DHRS11, IFI30,
TSC22D1, SLC25A23, SSX1, VAMP8, EPCAM, RP9, ATG4D, KRTCAP2, YIF1B, GPBP1L1, MAPKAPK2, NDUFB7, ERAP1, CCT5, COPS6, NF2, MTR, PSMB10, TIMM17B, ICAM4, SYPL1, THAP3, RPL32P29, DNAJC6, EPN1,
BECN1, DNM2, RPS26, CDC73, CYTH3, DEAF1, SET, ACSM3, MYH9, PSMB5, LMAN2, YWHAG, BAHCC1, B3GALT6, TECR, MRPL51, TMEM116, FARSB, WDR83OS, DBN1, CORO1C, ARHGAP11A, TMEM87A, VIRMA, CCDC6,
BFAR, TRAF3IP2, SPN, CCPG1, H2AX, NUP54, RIC8A, ANXA7, ATN1, CKB, COTL1, NBL1, MRPL4, ELOVL6, HIPK3, EIF2S3, UGGT1, RALBP1, RALA, SSNA1, POLR2G, NOL8, EIF4EBP1, VAV1, MYO18A,
NUCLEOLIN, DHRS4-AS1, NEK2, TMOD1, RPRD1B, GUK1, PNRC1, GPR107, SPPL3, VAPA, DCTN5, LYRM7, NONO, CSNK2A2, AKAP11, MPI, RPS25, OSBP, PSMD8, COPB2, CHP1, LTN1, PRKCI, BID, RRP36,
PPP1R18, MTIF2, PHGDH, TTLL4, SUCO, SLC35F1, APLP2, DCTPP1, MIB1, CDK2AP2, SPTBN1, BMP2K, HEMGN, TYMS, CENPU, MSH6, GOLT1B, DNAJB11, PDIA5, SF1, PHF13, MRPS16, AK6, TRMT1L, KANSL1,
GPAT4, SIL1, CCT2, WDR13, MCFD2, KDM1B, MBD2, VDAC2, SLC25A6, SLBP, MAN1A1, MTHFD2, SLC35B2, LARP4, NDUFS3, ABCF1, NDUFA2, GATAD2A, RAB11FIP1, FBXW5, NOAZFP, APRT, KDM4B, TKT, ERO1A,
ARHGAP19, G3BP1, ANLN, SGO1, GALNT10, MFSD1, ZNF592, EIF4H, SLC8B1, ACOT9, CPSF2, PEMT, CFAP68, ARHGAP12, CCDC50, SERPINF1, XRN2, USP34, SF3B5, NEDD4L, PPM1F, ERAL1, SNAP29, CD99, RHOA,
LMO4, B3GNT2, PSPC1, RBM12, BLCAP, H4C3, NOS3, IRF2BP2, COX8A, ABCF2, SRRT, ALYREF, SELENOK, TMBIM6, PDS5A, TBL3, ATP5F1A, TALDO1, CTDSP2, DPH2, MPC2, UBN1, ZNF792, MAPK1, ZNF593,
TAX1BP1, RTL10, CNOT11, DDX6, LEPR, SURF6, LRRC8D, CNOT1, PLCB3, COX7C, CABIN1, CFAP298, PSMD11, MRPL45, NSUN2, FAM171A2, KCMF1, CHD6, FCGR2A, AGO2, VPS29, FOXRED1, RNF2, ACTG1, WDR46,
E2F4, BCKDHA, ORC1, PAXX, SUMF2, DHX57, SLC38A1, PAFAH1B2, PRXL2C, EIF4G2, ABL1, BTRC, UBA2, LY6E, PRDX2, TMEM59, WDR12, DIMT1, PEX19, CASP3, TMEM256-PLSCR3, USP7, ISYNA1, MANF, DUS3L,
E4F1, H2AZ1, SLC25A5, RHOXF2, TOR1A, PKLR, RPS6KA1, ISOC1, PPIG, CELSR2, CYB5R3, APEX2, DPM2, RPA2, METTL25B, RPL3, NUMA1, RANBP9, REXO5, RAD23B, ARHGEF1, SETD3, PRPSAP1, CHCHD5, B4GALT1,
SUPV3L1, TLCD4-RWDD3, SLC9D1, DPP7, RFC2, DCAF6, ASPM, EPHX1, ATXN7L3B, MAZ, IP6K1, CLCC1, MOB3B, ATP11C, MRS2, SCCPDH, INTS8, ZNHIT1, NADK, HDLBP, TMEM43, SUPT6H, MRPL19, USP36, RBM15,
ZBED1, FNDC3B, CCDC34, EIF3A, CAVIN1, RPP40, RXRA, AACS, PDXK, YWHAZ, SIVA1, TXN, CUL2, HMGN1, ANK1, LSM6, PRKAR2B, MEN1, IFT46, EIF2AK1, LAPTM5, DFFB, PSMC3, ZNF664, PDIK1L,
USO1, C19orf53, ZDHHC9, EEF2K, TMEM182, ZNF445, RPL30, ATP2B4, CSTF1, CTNNA1, VTI1B, PAIP1, ANAPC11, ANXA2, MLEC, PLPPR3, NELFE, NLE1, PPP4C, CASP2, COQ4, ZSCAN25, SCOC, MPST, BLOC1S4,
RNF216P1, PSMC4, PSMF1, SPTB, EGFL7, ZBTB44, FTLP2, GARS1, OSBP2, PDK1, ZNF511-PRAP1, ANXA5, LHX6, KIF1B, THOP1, TMEM167B, PDE4DIP, GOT1, IRAK1, TZMP1, EFNA1, ADK, KLHL7, HBM, E2F8,
ENDOG, ST6GAL1, PREP, RARS1, FCHO1, H2AC25, PSMB6, MRPS30, PRPF40A, TMEM222, SELENON, ABCF3, ENDOD1, CEP57
